Organism: Homo sapiens
Source: miEAA, miRWalk GO mature

microRNAs (13):
hsa-miR-1-3p hsa-miR-1226-3p hsa-miR-124-3p hsa-miR-130b-3p hsa-miR-148a-3p hsa-miR-17-5p hsa-miR-193b-3p hsa-miR-197-3p hsa-miR-26b-5p hsa-miR-34a-5p hsa-miR-484 hsa-miR-625-5p hsa-miR-93-5p

microRNA set: GO0016556 mrna modification
